Papio anubis: curated Gene Ontology annotations (part 1 of 2)
Source: UniProt-GOA
Evidence codes: IDA direct assay; ISS sequence or structural similarity

Cajal body (cellular component, GO:0015030)
- ZNF259 (Zinc finger protein ZPR1): located in, ISS

FAR/SIP/STRIPAK complex (cellular component, GO:0090443)
- CTTNBP2 (Cortactin-binding protein 2): part of, ISS

GDP-mannose pyrophosphorylase complex (cellular component, GO:0120508)
- GMPPA (Mannose-1-phosphate guanylyltransferase regulatory subunit alpha): part of, ISS

Gemini of Cajal bodies (cellular component, GO:0097504)
- ZNF259: located in, ISS

Golgi apparatus (cellular component, GO:0005794)
- EXT1 (Exostosin-1): is active in, ISS

Golgi membrane (cellular component, GO:0000139)
- PI4KB (Phosphatidylinositol 4-kinase beta): located in, ISS
- EXT1: located in, ISS
- TMEM50B (Transmembrane protein 50B): located in, ISS
- B0CM25 (STEAP2 metalloreductase): located in, ISS
- RHBDF1 (Inactive rhomboid protein 1): located in, ISS

P-body (cellular component, GO:0000932)
- TRIM5 (Tripartite motif-containing protein 5): located in, ISS
- APOBEC3G (DNA dC->dU-editing enzyme APOBEC-3G): located in, ISS

anchoring junction (cellular component, GO:0070161)
- CXCR4 (C-X-C chemokine receptor type 4): located in, ISS

apical plasma membrane (cellular component, GO:0016324)
- SLC22A4 (Solute carrier family 22 member 4): located in, ISS
- CFTR (Cystic fibrosis transmembrane conductance regulator): located in, ISS

axon (cellular component, GO:0030424)
- ZNF259: located in, ISS

basal plasma membrane (cellular component, GO:0009925)
- SLC22A4: located in, ISS

bicellular tight junction (cellular component, GO:0005923)
- A0A096NVR2 (Actinin alpha 1): located in, ISS

catalytic complex (cellular component, GO:1902494)
- EXT1: is active in, ISS

caveola (cellular component, GO:0005901)
- CAV2 (Caveolin-2): located in, ISS PMID:15703204
- CAV1 (Caveolin-1): located in, ISS

cell body (cellular component, GO:0044297)
- A0A096P5E0 (Actin, cytoplasmic 1): located in, ISS (part of mesenchymal stem cell)
- A0A096NZ53 (Actin, cytoplasmic 1): located in, ISS (part of mesenchymal stem cell)

cell cortex (cellular component, GO:0005938)
- OOEP (Oocyte-expressed protein homolog): located in, ISS

cell leading edge (cellular component, GO:0031252)
- A0A096NVR2: located in, ISS

cell surface (cellular component, GO:0009986)
- GHSR (Growth hormone secretagogue receptor type 1): located in, ISS

centriole (cellular component, GO:0005814)
- SFI1 (Protein SFI1 homolog): located in, ISS

chromatin (cellular component, GO:0000785)
- A0A096MR30 (High mobility group protein B2): located in, ISS

chromosome (cellular component, GO:0005694)
- HMGB1 (High mobility group protein B1): located in, ISS

cis-Golgi network (cellular component, GO:0005801)
- A0A096P0L6 (Golgin subfamily A conserved domain-containing protein): located in, ISS
- A0A096NS68 (RNA 2',3'-cyclic phosphatase ANGEL1): located in, ISS

cytoplasm (cellular component, GO:0005737)
- HMGB1: located in, ISS
- A0A096MR30: located in, ISS
- A0A096NQ43 (Eukaryotic translation initiation factor 4 gamma 1): located in, ISS
- TRIM5: located in, ISS
- TES (Testin): located in, ISS
- OOEP: located in, ISS
- APOBEC3G: located in, ISS
- ZNF259: located in, ISS
- CFAP69 (Cilia- and flagella-associated protein 69): located in, ISS
- A0A096P5E0: located in, ISS (part of mesenchymal stem cell)
- CAV1: located in, ISS
- A0A096NZ53: located in, ISS (part of mesenchymal stem cell)
- STK4 (Serine/threonine-protein kinase 4): located in, ISS
- TNFAIP8L2 (Tumor necrosis factor alpha-induced protein 8-like protein 2): located in, ISS
- A0A096NJT7 (Histidine kinase/HSP90-like ATPase domain-containing protein): located in, ISS
- RTCB (RNA-splicing ligase RTCB): located in, ISS
- RPS9 (Small ribosomal subunit protein uS4): located in, ISS
- SETD3 (Actin-histidine N-methyltransferase): located in, ISS
- A0A096NVP0 (Eukaryotic translation initiation factor 2 subunit 1): located in, ISS
- C9EI29 (C-C motif chemokine): located in, ISS
- RPL36A (Large ribosomal subunit protein eL42): located in, ISS
- RPL10 (Large ribosomal subunit protein uL16): located in, ISS
- PPIA (Peptidyl-prolyl cis-trans isomerase A): located in, ISS
- KATNAL1 (Katanin p60 ATPase-containing subunit A-like 1): located in, ISS

cytoplasmic lattice (cellular component, GO:0140095)
- OOEP: is active in, ISS

cytoplasmic ribonucleoprotein granule (cellular component, GO:0036464)
- TRIM5: located in, ISS

cytoskeleton (cellular component, GO:0005856)
- A0A096NAA6 (Actin, cytoplasmic 1): located in, ISS

cytosol (cellular component, GO:0005829)
- A0A096NXN8 (Eukaryotic translation initiation factor 4E binding protein 1): located in, ISS
- A0A096NS68: located in, ISS
- B0CM25: located in, ISS
- C9EI29: located in, ISS
- PPIA: located in, ISS

cytosolic large ribosomal subunit (cellular component, GO:0022625)
- RPL10: part of, ISS

dendritic spine (cellular component, GO:0043197)
- CTTNBP2: located in, ISS

dense body (cellular component, GO:0097433)
- A0A096NVR2: located in, ISS
- A0A096NAA6: located in, ISS

early endosome (cellular component, GO:0005769)
- TLR4 (Toll-like receptor 4): located in, ISS
- CXCR4: located in, ISS
- B0CM25: located in, ISS
- CFTR: located in, ISS

early endosome membrane (cellular component, GO:0031901)
- CFTR: located in, ISS

endomembrane system (cellular component, GO:0012505)
- SLC50A1 (Sugar transporter SWEET1): located in, ISS

endoplasmic reticulum (cellular component, GO:0005783)
- A0A096NS68: located in, ISS
- EXT1: located in, ISS
- RHBDF1: located in, ISS

endoplasmic reticulum membrane (cellular component, GO:0005789)
- A0A096MNZ8 (Calnexin): located in, ISS
- EXT1: located in, ISS
- TMEM50B: located in, ISS
- CFTR: located in, ISS
- FADS1 (Acyl-CoA (8-3)-desaturase): located in, IDA PMID:22619218
- RHBDF1: located in, ISS
- INSIG2 (Insulin-induced gene 2 protein): located in, ISS

endosome (cellular component, GO:0005768)
- CAV1: located in, ISS

external side of plasma membrane (cellular component, GO:0009897)
- CCR5 (C-C chemokine receptor type 5): located in, ISS

extracellular exosome (cellular component, GO:0070062)
- APOE (Apolipoprotein E): located in, ISS

extracellular matrix (cellular component, GO:0031012)
- APOE: located in, ISS

extracellular region (cellular component, GO:0005576)
- HMGB1: located in, ISS
- LPL (Lipoprotein lipase): located in, ISS
- A0A096MR30: located in, ISS
- APOE: located in, ISS
- GHR (Growth hormone receptor): located in, ISS
- IL12A (Interleukin-12 subunit alpha): located in, ISS
- APOC2 (Apolipoprotein C-II): located in, ISS
- WNT2 (Protein Wnt-2): located in, ISS
- FCGR3A (Low affinity immunoglobulin gamma Fc region receptor III-A): located in, ISS
- DEFB1 (Beta-defensin 1): located in, ISS
- ASIP (Agouti-signaling protein): located in, ISS
- IFNG (Interferon gamma): located in, ISS
- LCAT (Phosphatidylcholine-sterol acyltransferase): located in, ISS
- APOC1 (Apolipoprotein C-I, basic form): located in, ISS
- C9EI29: located in, ISS
- PPIA: located in, ISS

extracellular vesicle (cellular component, GO:1903561)
- APOE: located in, ISS

filopodium (cellular component, GO:0030175)
- A0A096P5E0: located in, ISS (part of mesenchymal stem cell)
- A0A096NZ53: located in, ISS (part of mesenchymal stem cell)

focal adhesion (cellular component, GO:0005925)
- A0A096NVR2: located in, ISS
- A0A096NAA6: located in, ISS

growth cone (cellular component, GO:0030426)
- ZNF259: located in, ISS

heterochromatin (cellular component, GO:0000792)
- WDR76 (WD repeat-containing protein 76): located in, ISS

high-density lipoprotein particle (cellular component, GO:0034364)
- APOE: part of, ISS

inner dense plaque of desmosome (cellular component, GO:0090637)
- A0A096NVR2: located in, ISS

intermediate-density lipoprotein particle (cellular component, GO:0034363)
- APOE: part of, ISS

lamellipodium (cellular component, GO:0030027)
- A0A096NVR2: located in, ISS
- A0A096P5E0: located in, ISS (part of mesenchymal stem cell)
- A0A096NZ53: located in, ISS (part of mesenchymal stem cell)

late endosome (cellular component, GO:0005770)
- CXCR4: located in, ISS

lateral plasma membrane (cellular component, GO:0016328)
- A0A096NVR2: located in, ISS

lipopolysaccharide receptor complex (cellular component, GO:0046696)
- TLR4: part of, ISS

low-density lipoprotein particle (cellular component, GO:0034362)
- APOE: part of, ISS

lysosome (cellular component, GO:0005764)
- CXCR4: located in, ISS
- TNFAIP8L2: located in, ISS

membrane (cellular component, GO:0016020)
- A0A096P023 (Retinoid isomerohydrolase): located in, ISS
- CFTR: located in, ISS
- DEFB1: located in, ISS
- A0A096MP14 (Guanine nucleotide-binding protein G(T) subunit alpha-1): located in, ISS (part of pinealocyte; part of pineal body)
- A0A0A0MWA0 (Guanine nucleotide-binding protein subunit alpha): located in, ISS (part of retina; part of pineal body)

membrane raft (cellular component, GO:0045121)
- GHSR: located in, ISS (part of T cell)
- CAV1: located in, ISS

microtubule (cellular component, GO:0005874)
- KATNAL1: located in, ISS

microvesicle (cellular component, GO:1990742)
- DEFB1: located in, ISS

mitochondrial inner membrane (cellular component, GO:0005743)
- COX8A (Cytochrome c oxidase subunit 8A, mitochondrial): located in, ISS
- MT-CO2 (Cytochrome c oxidase subunit 2): located in, ISS
- COX5A (Cytochrome c oxidase subunit 5A, mitochondrial): located in, ISS

mitochondrial large ribosomal subunit (cellular component, GO:0005762)
- MRPL9 (Large ribosomal subunit protein bL9m): part of, ISS

mitochondrial membrane (cellular component, GO:0031966)
- SLC22A4: located in, ISS

mitochondrion (cellular component, GO:0005739)
- MT-CO2: located in, ISS
- FADS1: located in, IDA PMID:22619218
- MRPL9: located in, ISS

multivesicular body, internal vesicle (cellular component, GO:0097487)
- APOE: located in, ISS

myosin filament (cellular component, GO:0032982)
- A0A096NZ53: located in, ISS

neuron projection (cellular component, GO:0043005)
- GHSR: located in, ISS

neuronal cell body (cellular component, GO:0043025)
- ZNF259: located in, ISS

non-motile cilium (cellular component, GO:0097730)
- CFAP69: located in, ISS

nucleolus (cellular component, GO:0005730)
- ZNF259: located in, ISS

nucleoplasm (cellular component, GO:0005654)
- ZNF259: located in, ISS

nucleus (cellular component, GO:0005634)
- A0A096N7B1 (Actin-related protein 6): located in, ISS
- HMGB1: located in, ISS
- A0A096MR30: located in, ISS
- A0A096MPG0 (Prospero domain-containing protein): located in, ISS
- TRIM5: located in, ISS
- OOEP: located in, ISS
- APOBEC3G: located in, ISS
- ZNF259: located in, ISS
- A0A096NS68: located in, ISS
- CFTR: located in, ISS
- STK4: located in, ISS
- TNFAIP8L2: located in, ISS
- A0A096NJT7: located in, ISS
- RTCB: located in, ISS
- SETD3: located in, ISS
- PPIA: located in, ISS
- WDR76: located in, ISS
- A0A096NYC1 (Nuclear respiratory factor 1 NLS/DNA-binding dimerisation domain-containing protein): located in, ISS

outer dense plaque of desmosome (cellular component, GO:0090636)
- A0A096NVR2: located in, ISS

perikaryon (cellular component, GO:0043204)
- ZNF259: located in, ISS

perinuclear region of cytoplasm (cellular component, GO:0048471)
- CAV2: located in, ISS PMID:18081315
- A0A096NS68: located in, ISS
- KCNS1 (Delayed-rectifier potassium channel regulatory subunit KCNS1): located in, ISS

photoreceptor outer segment (cellular component, GO:0001750)
- A0A0A0MWA0: located in, ISS (part of retina)

pi-body (cellular component, GO:0071546)
- ASZ1 (Ankyrin repeat, SAM and basic leucine zipper domain-containing protein 1): located in, ISS

plasma membrane (cellular component, GO:0005886)
- HMGB1: located in, ISS
- LPL: located in, ISS
- MPP1 (55 kDa erythrocyte membrane protein): located in, ISS
- MC1R (Melanocyte-stimulating hormone receptor): located in, ISS
- GHR: located in, ISS
- A0A096NAA6: located in, ISS
- CCR5: located in, ISS
- TLR4: located in, ISS
- CAV1: located in, ISS
- CXCR4: located in, ISS
- B0CM25: located in, ISS
- FCGR3A: located in, ISS
- CFTR: located in, ISS
- A0A096NTX9 (Protein kinase C): located in, ISS
- KCNS1: located in, ISS

plasma membrane raft (cellular component, GO:0044853)
- CAV2: located in, ISS PMID:15569306

recycling endosome membrane (cellular component, GO:0055038)
- CFTR: located in, ISS

respiratory chain complex IV (cellular component, GO:0045277)
- MT-CO2: part of, ISS

ribonucleoprotein complex (cellular component, GO:1990904)
- APOBEC3G: part of, ISS
- RPS9: part of, ISS

sarcolemma (cellular component, GO:0042383)
- A0A096NVR2: located in, ISS

sarcoplasm (cellular component, GO:0016528)
- MB (Myoglobin): located in, ISS

site of DNA damage (cellular component, GO:0090734)
- WDR76: located in, ISS

small-subunit processome (cellular component, GO:0032040)
- RPS9: part of, ISS

smooth muscle dense body (cellular component, GO:0030486)
- A0A096NVR2: located in, ISS

sperm midpiece (cellular component, GO:0097225)
- CFAP69: located in, ISS
- DEFB1: located in, ISS

spindle (cellular component, GO:0005819)
- KATNAL1: located in, ISS

spindle pole (cellular component, GO:0000922)
- KATNAL1: located in, ISS

stress fiber (cellular component, GO:0001725)
- A0A096NVR2: located in, ISS

tRNA-splicing ligase complex (cellular component, GO:0072669)
- RTCB: part of, ISS

terminal web (cellular component, GO:1990357)
- A0A096NVR2: located in, ISS

trans-Golgi network transport vesicle (cellular component, GO:0030140)
- B0CM25: located in, ISS

very-low-density lipoprotein particle (cellular component, GO:0034361)
- APOE: part of, ISS

voltage-gated potassium channel complex (cellular component, GO:0008076)
- KCNS1: part of, ISS

zonula adherens (cellular component, GO:0005915)
- A0A096NVR2: located in, ISS

CXCL12-activated CXCR4 signaling pathway (biological process, GO:0038160)
- CXCR4: involved in, ISS

Cajal body organization (biological process, GO:0030576)
- ZNF259: involved in, ISS

DNA damage response (biological process, GO:0006974)
- WDR76: involved in, ISS

DNA endoreduplication (biological process, GO:0042023)
- ZNF259: involved in, ISS

DNA geometric change (biological process, GO:0032392)
- HMGB1: involved in, ISS
- A0A096MR30: involved in, ISS

DNA replication (biological process, GO:0006260)
- ZNF259: acts upstream of or within positive effect, ISS

DNA topological change (biological process, GO:0006265)
- A0A096MR30: involved in, ISS

Fc-gamma receptor signaling pathway (biological process, GO:0038094)
- FCGR3A: involved in, ISS

G protein-coupled acetylcholine receptor signaling pathway (biological process, GO:0007213)
- A0A096NB06 (Muscarinic acetylcholine receptor): involved in, ISS (occurs in pinealocyte)
- A0A0A0MWA0: involved in, ISS (occurs in pinealocyte)

G protein-coupled receptor signaling pathway (biological process, GO:0007186)
- GHSR: involved in, ISS

Golgi to plasma membrane transport (biological process, GO:0006893)
- B0CM25: involved in, ISS

SREBP signaling pathway (biological process, GO:0032933)
- INSIG2: involved in, ISS

SREBP-SCAP complex retention in endoplasmic reticulum (biological process, GO:0036316)
- INSIG2: involved in, ISS

T cell chemotaxis (biological process, GO:0010818)
- C9EI29: involved in, ISS

T cell costimulation (biological process, GO:0031295)
- CAV1: involved in, ISS

absorption of visible light (biological process, GO:0016038)
- A0A096NPF6 (Rhodopsin): involved in, ISS

actin filament organization (biological process, GO:0007015)
- OOEP: involved in, ISS
- SETD3: involved in, ISS

actin polymerization or depolymerization (biological process, GO:0008154)
- GHSR: involved in, ISS

activation of innate immune response (biological process, GO:0002218)
- TRIM5: involved in, ISS

activation of protein kinase B activity (biological process, GO:0032148)
- PPIA: involved in, ISS

adenylate cyclase-inhibiting G protein-coupled receptor signaling pathway (biological process, GO:0007193)
- CXCR4: involved in, ISS

antibody-dependent cellular cytotoxicity (biological process, GO:0001788)
- FCGR3A: involved in, ISS

apoptotic process (biological process, GO:0006915)
- STK4: involved in, ISS
- PPIA: involved in, ISS

apoptotic process involved in development (biological process, GO:1902742)
- ZNF259: involved in, ISS

astrocyte cell migration (biological process, GO:0043615)
- C9EI29: involved in, ISS

axon development (biological process, GO:0061564)
- ZNF259: involved in, ISS

bicarbonate transport (biological process, GO:0015701)
- CFTR: involved in, ISS

calcium ion transport (biological process, GO:0006816)
- C9EI29: involved in, ISS

calcium-mediated signaling (biological process, GO:0019722)
- FCGR3A: involved in, ISS
- DEFB1: involved in, ISS
- C9EI29: involved in, ISS

caveola assembly (biological process, GO:0070836)
- CAV2: involved in, ISS PMID:12633858

cell activation (biological process, GO:0001775)
- C9EI29: involved in, ISS

cell adhesion molecule production (biological process, GO:0060352)
- PPIA: involved in, ISS

cell migration (biological process, GO:0016477)
- RHBDF1: involved in, ISS

cell population proliferation (biological process, GO:0008283)
- RHBDF1: involved in, ISS

cell-cell signaling (biological process, GO:0007267)
- C9EI29: involved in, ISS

cellular response to cAMP (biological process, GO:0071320)
- CFTR: involved in, ISS

cellular response to cytokine stimulus (biological process, GO:0071345)
- CXCR4: involved in, ISS

cellular response to epidermal growth factor stimulus (biological process, GO:0071364)
- ZNF259: involved in, ISS

cellular response to forskolin (biological process, GO:1904322)
- CFTR: involved in, ISS

cellular response to oxidative stress (biological process, GO:0034599)
- PPIA: involved in, ISS

chaperone-mediated protein complex assembly (biological process, GO:0051131)
- RHBDF1: involved in, ISS

chemotaxis (biological process, GO:0006935)
- C9EI29: involved in, ISS

chloride transmembrane transport (biological process, GO:1902476)
- CFTR: involved in, ISS

cholesterol biosynthetic process (biological process, GO:0006695)
- INSIG2: involved in, ISS

cholesterol efflux (biological process, GO:0033344)
- APOE: involved in, ISS

cholesterol metabolic process (biological process, GO:0008203)
- LCAT: involved in, ISS

chylomicron remnant clearance (biological process, GO:0034382)
- APOE: involved in, ISS

chylomicron remodeling (biological process, GO:0034371)
- LPL: involved in, ISS

cytoplasmic translation (biological process, GO:0002181)
- RPL10: involved in, ISS

cytoskeleton organization (biological process, GO:0007010)
- C9EI29: involved in, ISS

decidualization (biological process, GO:0046697)
- GHSR: involved in, ISS

defense response to Gram-negative bacterium (biological process, GO:0050829)
- A0A096MR30: involved in, ISS
- DEFB1: involved in, ISS

defense response to Gram-positive bacterium (biological process, GO:0050830)
- A0A096MR30: involved in, ISS
- DEFB1: involved in, ISS

defense response to virus (biological process, GO:0051607)
- APOBEC3G: involved in, ISS

detection of lipopolysaccharide (biological process, GO:0032497)
- TLR4: involved in, ISS

embryonic brain development (biological process, GO:1990403)
- RPL10: involved in, ISS

endochondral bone morphogenesis (biological process, GO:0060350)
- A0A096MZD4 (Bone morphogenetic protein receptor type-2): involved in, ISS

endocytosis (biological process, GO:0006897)
- B0CM25: involved in, ISS

endoplasmic reticulum organization (biological process, GO:0007029)
- CAV2: involved in, ISS

endosome to plasma membrane protein transport (biological process, GO:0099638)
- A9CB63 (ATPase H+ transporting accessory protein 1): involved in, ISS (happens during ruffle organization)

endothelial cell activation (biological process, GO:0042118)
- PPIA: involved in, ISS

entrainment of circadian clock (biological process, GO:0009649)
- A0A096NB06: involved in, ISS (occurs in pinealocyte)
- A0A0A0MWA0: involved in, ISS (occurs in pinealocyte)

eosinophil chemotaxis (biological process, GO:0048245)
- C9EI29: involved in, ISS

eosinophil degranulation (biological process, GO:0043308)
- C9EI29: involved in, ISS

establishment of spindle localization (biological process, GO:0051293)
- OOEP: involved in, ISS

exocytosis (biological process, GO:0006887)
- C9EI29: involved in, ISS

fatty acid metabolic process (biological process, GO:0006631)
- LPL: involved in, ISS

granulocyte chemotaxis (biological process, GO:0071621)
- C9EI29: involved in, ISS

heparan sulfate proteoglycan biosynthetic process (biological process, GO:0015012)
- EXT1: involved in, ISS

high-density lipoprotein particle assembly (biological process, GO:0034380)
- APOE: involved in, ISS

hippo signaling (biological process, GO:0035329)
- STK4: involved in, ISS

hormone-mediated signaling pathway (biological process, GO:0009755)
- GHSR: involved in, ISS

host-mediated suppression of viral transcription (biological process, GO:0043922)
- C9EI29: involved in, ISS in interaction with taxon 11676

inflammatory response (biological process, GO:0006954)
- C9EI29: involved in, ISS

inflammatory response to antigenic stimulus (biological process, GO:0002437)
- A0A096MR30: involved in, ISS

inner ear development (biological process, GO:0048839)
- PI4KB: involved in, ISS

intermediate-density lipoprotein particle clearance (biological process, GO:0071831)
- APOE: involved in, ISS

intracellular calcium ion homeostasis (biological process, GO:0006874)
- C9EI29: involved in, ISS

intracellular pH elevation (biological process, GO:0051454)
- CFTR: involved in, ISS

leukocyte chemotaxis (biological process, GO:0030595)
- PPIA: involved in, ISS

lipoprotein biosynthetic process (biological process, GO:0042158)
- APOE: involved in, ISS

lymphocyte chemotaxis (biological process, GO:0048247)
- C9EI29: involved in, ISS

mRNA stabilization (biological process, GO:0048255)
- A0A096MV91 (Glucagon / GIP / secretin / VIP family domain-containing protein): involved in, ISS

macrophage activation (biological process, GO:0042116)
- TLR4: involved in, ISS PMID:10835634

macrophage chemotaxis (biological process, GO:0048246)
- C9EI29: involved in, ISS

male meiotic nuclear division (biological process, GO:0007140)
- ASZ1: involved in, ISS

melanin biosynthetic process (biological process, GO:0042438)
- ASIP: involved in, ISS

melanosome organization (biological process, GO:0032438)
- APOE: involved in, ISS

membrane hyperpolarization (biological process, GO:0060081)
- CFTR: involved in, ISS

mesenchyme migration (biological process, GO:0090131)
- A0A096P5E0: involved in, ISS
- A0A096NZ53: involved in, ISS

microtubule cytoskeleton organization (biological process, GO:0000226)
- ZNF259: involved in, ISS

microtubule severing (biological process, GO:0051013)
- KATNAL1: involved in, ISS
